abnormal prostate gland weight
Mus musculus (genes given as human orthologs), Harmonizome dataset MPO Gene-Phenotype Associations

anomaly in the average weight of the gland in males that secretes part of the seminiferous fluid (Mammalian Phenotype Ontology, MP_0004960)

Link: http://www.informatics.jax.org/searches/Phat.cgi?id=MP:0004960
Set type: phenotype
Association: gene-phenotype associations from phenotyping studies of knockout mice
Measurement: association by various assays depending on phenotype

Genes (13):
AKAP12, AR, CDKN1A, CYP19A1, EAF2, FGFR2, GHR, KISS1R, LHCGR, PRLR, PSAP, SCRIB, UBE3A
